# HHEX (hematopoietically expressed homeobox)

Organism: Homo sapiens
Source: ChEA3 tissue library, endocrine glands
Content: genes co-expressed with the factor in samples of this tissue

Co-expressed genes (300):
C16orf89, CIRBP, CPQ, GNA14, CERS4, CNDP2, KLHL14, RCBTB2, ZSCAN18, TG, PRR15L, PKMP3, MBIP, RIOX2, KRT18P13, HIRA, TSHR, BMP7, NT5C2, USP20, ALDH1A1, SALL1, SLC6A13, NKX2-1, PDE1A,
SLC25A42, CD81, RRBP1, PATZ1, DRC11, UBTF, RPL39P40, APMAP, RORC, TPMT, SLC25A29, MMP15, LPCAT2, PRUNE1, HDAC1, LRRC75B, ZMAT1, KIT, ASAH1, GALNT18, AIF1L, RP11-1348G14.6, PDE8B, PAK1, RUSF1,
FBF1, ECHDC2, SDC2, EPB41L4B, PRDM16, RASGEF1C, CAPSL, EPHB6, ID4, VSIG2, GLCCI1, AKT2, TMEM87A, MNMIP1, GOLGA8N, BOC, CLCNKB, DLG3, FOXE1, GDF10, SRSF5, CLIC3, KSR1, COL23A1, ZNF76,
MPPE1, PGF, BNIP3P18, MARCKSL1, ARHGEF16, ZNF300P1, PDIA3, NALF2, TBX22, C11orf52, CUX2, TMC4, SNX4, SYTL3, PLS3, OR6R1P, IFT140, RGS14, PTPRA, SLCO2A1, SETD3, HHAT, ESAM, PAX8, DUOXA1,
PBXIP1, SLC20A2, ENPP5, CD24, ACOX2, SCNN1G, KIF12, USP11, ZSCAN1, PAN2, EIF3L, CPE, C2CD5, CACNA1I, TLE6, KDM1B, ALDH5A1, RP4-669P10.19, PPIL2, TPT1, CTD-3116E22.6, CLDN3, FZD1, PDIK1L, PLPP3,
TOM1L2, LHPP, SFTA3, VEGFA, FBXL5, GPX3, RECQL5, SNTA1, DIO2, ATOH8, PLXNB1, ADGRG1, RP11-57G22.1, REEP5, VEGFC, CELSR2, MUC15, IYD, SLC39A11, HOPX, DUOX1, RHPN1, SAT1, FOXP4, ORMDL3,
ALKAL1, CFAP46, TSC2, CALCOCO1, GRIK4, ABAT, UBTFL5, MAOA, RSPH1, CFAP36, ST6GAL2, NTRK2, SCN4B, CRELD2, KCTD10, GFRA2, SPACA5, STXBP5L, CA4, HSD17B6, ARHGEF19, GOLGA8J, BBOX1, DIO1, ATP4B,
SLC22A17, ENPP7P11, TBC1D10C, RIPK3, SOX9, RGL3, WDR86, RPS3A, INTS10, PEBP4, CDK5RAP3, CTBP2, GGTLC1, ACAD8, HSP90B1, SLC38A10, ZFYVE21, SFTPD, CFAP43, ANXA9, FAAH, DUOXA2, GLT1D1, FMOD, PLEKHH1,
SNX5, FOLR1, ABCA2, CCDC187, MTERF4, EPCAM, NYNRIN, OLFML2A, MBD2, ESRP2, ECRG4, HNRNPDL, DCAF8, GGT1, RAPGEF3, HSD17B4, KIF22, TPO, LGI3, SLC4A5, HSD17B3, LIPG, EDN3, MBD6, STK25,
F11R, RAP1GAP, PPFIBP2, TMEM59, ZNF767P, SEMA3D, S100A13, NHERF2, BEND5, RP11-439M15.1, LUC7L2, ARMCX2, ATP5MC1P3, PGAP3, RBM11, FUCA1, CMA1, TMT1A, SELENOV, ID1, KRTDAP, HTR1E, MYH14, HLF, ACBD4,
ARHGAP6, TPD52, FUS, CCNI, C1orf210, OR7E102P, SCUBE3, FAM167A, TMEM50B, SNX1, PDIA4, LRIG3, CORO6, BCAM, RP4-816N1.8, RIBC1, ING4, UBA7, PHF12, ZDHHC1, RP5-981L23.2, TMEM125, MFSD6L, ST3GAL1, MINDY1,
CD34, ZFP62, FAM181A, AC000095.9, BDH2, GALNT17, RAB25, CYB5D1, AQP4, ERBB2, GNAS, ELMO1, UBXN10, ARVCF, SGIP1, CHD4, CORO1B, TDRD10, RBM17, CPVL, KLHDC9, HLA-DMB, BMF, SORT1, ST6GALNAC2
